Organism: Homo sapiens
Source: Harmonizome dataset GeneRIF Biological Term Annotations
Set type: biological term
Association: gene-biological term associations from literature-supported statements describing functions of genes
Measurement: association by literature curation

Genes (2632):
AATF, ABCA1, ABCB1, ABCC1, ABCC2, ABCC8, ABCG1, ABCG2, ABL1, ABL2, ABRAXAS2, ACAA2, ACAT1, ACE, ACE2, ACHE, ACIN1, ACLY, ACO2, ACRBP, ACSL5, ACTA2, ACTB, ACTC1, ACTN4,
ACVR1, ACVR1C, ACY1, ADAM10, ADAM12, ADAM15, ADAM17, ADAM28, ADAMTS12, ADAMTS2, ADCYAP1, ADI1, ADIPOQ, ADIPOR1, ADIPOR2, ADM, ADM2, ADORA1, ADORA2A, ADORA2B, ADRA1A, ADRA1D, ADRB2, ADRB3, ADRM1,
AEBP1, AEN, AFP, AGAP2, AGER, AGFG1, AGGF1, AGO2, AGR2, AGT, AGTR1, AGTR2, AHCY, AHR, AIF1, AIFM1, AIFM2, AIFM3, AIMP1, AIMP2, AIP, AIRE, AKAP12, AKR1B1, AKR1B10,
AKR1C1, AKR1C3, AKT1, AKT2, AKT3, ALB, ALCAM, ALDH1A1, ALDH1L1, ALDH2, ALK, ALKBH3, ALOX12, ALOX15, ALOX15B, ALOX5, ALPK2, ALPL, ALPP, AMBRA1, ANAPC2, ANG, ANGPT1, ANGPT2, ANGPTL2,
ANGPTL4, ANKHD1, ANKRD1, ANO1, ANO6, ANOS1, ANP32A, ANP32B, ANPEP, ANXA1, ANXA10, ANXA11, ANXA2, ANXA2R, ANXA3, ANXA5, ANXA7, APAF1, APBB1, APBB2, APC, APCS, APEX1, API5, APIP,
APLN, APLP2, APOA1, APOA4, APOB, APOC1, APOE, APOH, APOL6, APP, AQP1, AQP3, AQP4, AQP5, AR, ARAF, ARB2A, AREG, ARF4, ARG2, ARHGAP1, ARHGAP24, ARHGAP31, ARHGDIA, ARHGDIB,
ARHGEF6, ARID3B, ARL2, ARL6IP1, ARL6IP5, ARR3, ARRB1, ARRB2, ASAH1, ASCL1, ASIP, ATAD5, ATF2, ATF3, ATF4, ATF5, ATF6, ATG12, ATG4D, ATG5, ATM, ATP13A2, ATP2A2, ATP2B1, ATP2B4,
ATP4B, ATP6V0A2, ATP6V1F, ATP7B, ATR, ATXN2, ATXN3, AURKA, AVEN, AXIN1, AXL, AZI2, B3GAT1, B4GALT2, BACE1, BAD, BAG1, BAG3, BAG4, BAG5, BAG6, BAK1, BANP, BARD1, BATF2,
BAX, BBC3, BCAP31, BCL10, BCL11B, BCL2, BCL2A1, BCL2L1, BCL2L10, BCL2L11, BCL2L12, BCL2L13, BCL2L14, BCL2L2, BCL3, BCL6, BCLAF1, BCOR, BCR, BDNF, BECN1, BEX2, BEX3, BFAR, BGLAP,
BGN, BHLHE40, BHLHE41, BID, BIK, BIN1, BIRC2, BIRC3, BIRC5, BIRC6, BIRC7, BIRC8, BLCAP, BLID, BLM, BLOC1S2, BLOC1S4, BMF, BMI1, BMP15, BMP2, BMP4, BMP6, BMP7, BMPR1B,
BMPR2, BMX, BNIP1, BNIP2, BNIP3, BNIP3L, BNIPL, BOK, BPIFA1, BPTF, BRAF, BRCA1, BRD2, BRD7, BRI3BP, BRMS1, BRSK2, BSG, BTBD10, BTF3, BTG2, BTK, BTRC, BUB1, C19orf33,
C1QBP, C5AR1, C6orf120, CA4, CA7, CABIN1, CACNA1G, CACNA1H, CACNA2D2, CACNA2D3, CADM1, CADM3, CALB2, CALCA, CALCRL, CALM1, CALR, CAMK2A, CAMK2D, CAMK2G, CAMK4, CAMLG, CAMP, CANX, CAPN1,
CAPN2, CAPN6, CAPNS1, CARD10, CARD14, CARD8, CARM1, CASP1, CASP10, CASP12, CASP2, CASP3, CASP4, CASP6, CASP7, CASP8, CASP8AP2, CASP9, CASR, CAST, CAT, CAV1, CBL, CCAR1, CCAR2,
CCDC26, CCDC8, CCDC80, CCKBR, CCL11, CCL19, CCL2, CCL20, CCL21, CCL3, CCL3L1, CCL5, CCN1, CCN2, CCN4, CCNA1, CCNA2, CCNB1, CCND1, CCND2, CCND3, CCNE1, CCNK, CCR1, CCR3,
CCR5, CCR7, CCR8, CD14, CD160, CD24, CD247, CD27, CD274, CD276, CD28, CD34, CD36, CD38, CD4, CD40, CD40LG, CD44, CD47, CD48, CD53, CD59, CD6, CD7, CD70,
CD74, CD8A, CD9, CD93, CD99, CDC20, CDC25A, CDC25B, CDC42, CDC45, CDC6, CDC7, CDCA2, CDCA5, CDH1, CDH13, CDH2, CDH5, CDIP1, CDK1, CDK11A, CDK11B, CDK2, CDK2AP1, CDK4,
CDK5, CDK5R1, CDK6, CDK9, CDKN1A, CDKN1B, CDKN1C, CDKN2A, CDKN2AIP, CDKN2B, CDKN2B-AS1, CEACAM1, CEACAM6, CEBPA, CEBPD, CELF1, CELF2, CENPB, CENPE, CENPF, CENPW, CERS2, CERS4, CERS5, CERS6,
CERT1, CES2, CFL1, CFLAR, CFTR, CGA, CGB3, CHD1, CHEK1, CHEK2, CHEK2P2, CHI3L1, CHIA, CHRM1, CHRM3, CHRNA3, CHRNA5, CHRNA7, CHRNB4, CHUK, CIAPIN1, CIBAR1, CIDEA, CIDEC, CILK1,
CIP2A, CIRBP, CISH, CITED2, CIZ1, CKLF, CKS2, CLCN3, CLDN7, CLIC1, CLIP3, CLN3, CLN6, CLTA, CLU, CMA1, CMTM5, CNN1, CNOT2, CNR1, CNR2, COBLL1, COL18A1, COL1A2, COL2A1,
COL4A1, COL4A2, COMMD7, COMP, COPS6, COPZ1, COPZ2, COQ2, COQ8A, CORO1A, COX6A1, CPD, CPE, CPOX, CR2, CRABP2, CRADD, CREB1, CREBBP, CREBZF, CREG1, CREM, CRHR2, CRK, CRP,
CRYAA, CRYAB, CSE1L, CSF2, CSF3, CSK, CSNK1A1, CSNK1D, CSNK1E, CSNK2A1, CSTA, CTBP1, CTBP2, CTCF, CTF1, CTLA4, CTNNB1, CTNNBIP1, CTNND1, CTSB, CTSD, CTSE, CTSL, CTSS, CTTN,
CUL3, CUL4A, CUL5, CUL7, CUL9, CUX1, CXADR, CXCL10, CXCL11, CXCL12, CXCL13, CXCL17, CXCL5, CXCL8, CXCR1, CXCR2, CXCR3, CXCR4, CXXC4, CYBA, CYBB, CYC1, CYCS, CYLD, CYP11A1,
CYP11B2, CYP19A1, CYP1A1, CYP24A1, CYP2E1, CYP2J2, CYP3A4, DAB2IP, DAP, DAP3, DAPK1, DAPK2, DAPK3, DAXX, DBNL, DCC, DCDC1, DCLK1, DCN, DCX, DDB1, DDB2, DDIT3, DDR1, DDX11,
DDX5, DEFA1, DEK, DELE1, DENND2D, DEPTOR, DERL1, DESI2, DFFA, DFFB, DGKA, DHCR24, DHFR, DHODH, DHRS2, DHX15, DHX9, DIABLO, DICER1, DIDO1, DIRAS3, DKK1, DKK3, DLAT, DLG4,
DLL1, DMPK, DNAAF10, DNAJA3, DNAJB13, DNAJC3, DNASE1, DNM1L, DNM2, DNMT1, DNMT3A, DNMT3B, DOK1, DPP4, DPP7, DPP8, DPP9, DRAM1, DRD2, DRG2, DROSHA, DSG1, DSG2, DSP, DTNA,
DUOX1, DUOX2, DUSP1, DUSP16, DUSP2, DUSP3, DUSP4, DUSP6, DYRK1A, DYRK2, E2F1, E2F3, E2F4, E2F6, E4F1, EBAG9, EBF2, EBF3, EBI3, ECHS1, ECRG4, ECSCR, EDA2R, EDIL3, EDN1,
EEF1A1, EEF1A2, EEF2K, EGF, EGFL7, EGFR, EGLN2, EGLN3, EGR1, EGR2, EHF, EHMT2, EID1, EIF1AX, EIF2A, EIF2AK2, EIF2AK3, EIF3F, EIF3G, EIF4B, EIF4E, EIF4EBP1, EIF4G2, EIF5A, ELANE,
ELAVL1, ELF3, ELK1, ELN, EMILIN2, EML2, ENDOG, ENG, ENGASE, ENO2, ENOX2, ENTPD5, EP300, EP400, EPAS1, EPB41L3, EPC1, EPC2, EPCAM, EPHA2, EPHB2, EPHB3, EPHB4, EPHB6, EPHX1,
EPHX2, EPO, EPOR, ERBB2, ERBB3, ERBB4, ERCC1, ERCC2, ERCC5, ERCC6, EREG, ERF, ERG, ERN1, ERP29, ERRFI1, ERVW-1, ESR1, ESR2, ESRRA, ETFA, ETNK1, ETS1, ETV4, ETV6,
EVA1A, EWSR1, EXO1, EXOG, EXOSC5, EZH2, EZR, F10, F11R, F2, F2R, F2RL1, F3, F7, F8, FADD, FAF1, FAF2, FAM120A, FAM168A, FAM32A, FANCC, FANCD2, FAP, FAS,
FASLG, FASN, FASTKD2, FAT1, FAU, FBH1, FBN1, FBXO11, FBXW7, FCER2, FCGR2B, FCMR, FDX1, FDXR, FEM1B, FEN1, FGF1, FGF12, FGF2, FGF21, FGF4, FGF7, FGFR1, FGFR2, FGFR3,
FGFR4, FGG, FHIT, FHL1, FHL3, FHOD1, FIS1, FKBP5, FKBP8, FLCN, FLI1, FLNA, FLNB, FLT4, FN1, FOS, FOSL2, FOXA2, FOXL2, FOXM1, FOXO1, FOXO3, FOXO4, FOXP3, FRZB,
FSHR, FTH1, FUBP1, FUS, FUT1, FUT4, FUT7, FXN, FYN, FZD5, FZR1, G0S2, G6PD, GABARAPL1, GADD45A, GADD45B, GADD45G, GALR2, GAPDH, GAPDHS, GAS1, GAS5, GAS6, GAS7, GAST,
GATA1, GATA2, GATA4, GATA6, GBP1, GC, GCG, GCGR, GDF15, GDF2, GDF5, GDF9, GEMIN4, GFER, GFI1, GFOD3P, GGA3, GGCT, GGT1, GH1, GHRL, GIMAP5, GINS2, GIP, GJA1,
GJA5, GJB2, GKN1, GKN2, GLE1, GLI1, GLI2, GLIS2, GLIS3, GLO1, GLP2R, GLRX, GLRX2, GLS2, GLUD1, GMEB1, GMNN, GNA12, GNAS, GNB1, GNE, GNGT1, GNL3, GNLY, GNRH1,
GNRH2, GOLGA3, GOSR1, GP1BA, GPC3, GPER1, GPI, GPR132, GPR18, GPR65, GPSM1, GPX1, GPX2, GPX4, GRAMD4, GRB10, GRB2, GRK2, GSDMA, GSDME, GSK3A, GSK3B, GSN, GSPT1, GSTA1,
GSTA2, GSTA4, GSTM1, GSTM2, GSTO1, GSTP1, GSTT1, GTF2I, GTSE1, GZMB, GZMH, GZMM, H2AB3, H2AX, H3-4, H4C16, HAS1, HAS2, HAVCR2, HAX1, HBEGF, HCFC1, HCK, HCLS1, HCRTR1,
HDAC1, HDAC2, HDAC3, HDAC4, HDAC5, HDAC6, HDAC7, HDAC8, HDGF, HDGFL3, HDLC3, HECTD3, HECW1, HEMGN, HES1, HGF, HHIP, HIC1, HIF1A, HIF1AN, HIP1, HIPK2, HIPK3, HK2, HLA-A,
HLA-B, HLA-C, HLA-DPB1, HLA-DQA1, HLA-DQB1, HLA-DRA, HLA-G, HLTF, HMGA1, HMGB1, HMGN5, HMOX1, HNRNPA1, HNRNPA2B1, HNRNPC, HNRNPD, HNRNPH1, HNRNPK, HOPX, HOTAIR, HOXA10, HOXA5, HOXB7, HOXC10, HOXC9,
HPSE, HRAS, HRK, HS1BP3, HSF1, HSP90AA1, HSP90AB1, HSP90B1, HSPA1A, HSPA1B, HSPA4, HSPA5, HSPA8, HSPA9, HSPB1, HSPB2, HSPB8, HSPBP1, HSPD1, HSPH1, HTATIP2, HTR1B, HTR2A, HTRA2, HTT,
HUS1, HUWE1, HYAL1, HYOU1, IAPP, ICAM1, ICAM3, ICMT, ID1, ID2, ID3, ID4, IDH1, IDH2, IDO1, IER3, IFI16, IFI27, IFI35, IFI6, IFIH1, IFIT2, IFN1@, IFNA1, IFNA2,
IFNB1, IFNG, IFNGR2, IFNL1, IFT57, IGBP1, IGF1, IGF1R, IGF2, IGF2BP1, IGF2BP2, IGF2R, IGFBP1, IGFBP2, IGFBP3, IGFBP4, IGFBP5, IGFBP6, IGFBP7, IGHG1, IKBKB, IKBKE, IKBKG, IKZF1, IKZF3,
IL10, IL11, IL12A, IL13, IL13RA2, IL15, IL16, IL17A, IL17RB, IL17RD, IL18, IL1A, IL1B, IL1RN, IL2, IL21, IL21R, IL22, IL24, IL2RA, IL2RB, IL2RG, IL32, IL33, IL3RA,
IL4, IL4R, IL5, IL6, IL6ST, IL7, IL7R, IL9, ILK, ILKAP, IMMT, ING1, ING2, ING3, ING4, INPP5D, INS, INSIG2, INSL4, INSR, IP6K2, IQGAP1, IRAK1, IRAK4, IRF1,
IRF3, IRF4, IRF5, IRF8, IRS1, IRS2, IRX5, ISG20, ISL1, ITCH, ITGA2, ITGA3, ITGA4, ITGA5, ITGA6, ITGA9, ITGAL, ITGAM, ITGAV, ITGB1, ITGB1BP1, ITGB2, ITGB3, ITGB4, ITGB5,
ITLN1, ITPA, ITPK1, ITPR1, ITPR2, ITPR3, ITSN1, JADE1, JAG1, JAG2, JAK1, JAK2, JAK3, JMJD6, JTB, JUN, JUNB, JUND, KANK1, KAT2B, KAT5, KAZN, KCNA3, KCNA5, KCNB1,
KCNH2, KCNIP3, KCNK9, KCNMA1, KCNMB1, KCTD8, KDM1A, KDR, KEAP1, KHDRBS1, KHSRP, KIAA0513, KIF11, KIF14, KIF2A, KISS1, KISS1R, KIT, KL, KLB, KLF10, KLF2, KLF4, KLF5, KLF6,
KLF8, KLF9, KLK1, KLK3, KLLN, KLRK1, KMT2A, KMT5A, KNG1, KNSTRN, KPNA1, KPNA2, KRAS, KRT14, KRT18, KRT20, KRT5, KRT8, KSR1, L1CAM, LALBA, LAMA3, LAMA5, LAMB1, LAMB2,
LAMC1, LAMC2, LAMP2, LAMTOR1, LAMTOR5, LAPTM4B, LATS1, LATS2, LCK, LCN2, LDHA, LDHB, LDOC1, LEF1, LEP, LEPQTL1, LEPR, LGALS1, LGALS3, LGALS7, LGALS9, LIF, LILRB1, LIMK1, LIMS1,
LINC00312, LINGO1, LITAF, LLGL1, LMNA, LMO1, LNX1, LOC100506431, LOC647859, LOX, LPAR1, LRBA, LRIG1, LRIG3, LRP1, LRRK2, LTA, LTB4R2, LTBP1, LTBR, LTF, LTO1, LYN, LYNX1, LYRM1,
MACC1, MAD2L1, MADD, MAF, MAGEA4, MAGED1, MAGED2, MAGEH1, MAGI1, MAGI2, MALT1, MAN2C1, MAP1LC3A, MAP1LC3B, MAP2, MAP2K1, MAP2K2, MAP2K3, MAP2K4, MAP2K5, MAP2K6, MAP2K7, MAP3K1, MAP3K11, MAP3K12,
MAP3K14, MAP3K15, MAP3K2, MAP3K20, MAP3K3, MAP3K5, MAP3K6, MAP3K7, MAP3K8, MAPK1, MAPK11, MAPK12, MAPK13, MAPK14, MAPK3, MAPK7, MAPK8, MAPK9, MAPKAPK2, MAPKAPK5, MAPRE1, MAPT, MARCKS, MAT2A, MAT2B,
MATN3, MAVS, MAX, MBD1, MBP, MCL1, MCM2, MCM3AP, MCM4, MCM6, MCOLN1, MCPH1, MCTS1, MDH1, MDM2, MDM4, MECOM, MECP2, MED1, MED19, MEF2C, MEG3, MEN1, MERTK, MET,
MFGE8, MFN2, MGMT, MIB1, MICAL1, MICU1, MIEN1, MIF, MIR1-1, MIR1-2, MIR106B, MIR122, MIR1228, MIR124-1, MIR125A, MIR125B1, MIR125B2, MIR126, MIR128-1, MIR129-1, MIR130A, MIR130B, MIR132, MIR133B, MIR134,
MIR135A1, MIR137, MIR138-1, MIR139, MIR141, MIR143, MIR145, MIR146A, MIR146B, MIR147B, MIR148A, MIR149, MIR150, MIR152, MIR153-1, MIR155, MIR15A, MIR15B, MIR16-1, MIR16-2, MIR17, MIR17HG, MIR181A1, MIR181A2, MIR181B1,
MIR181B2, MIR183, MIR18A, MIR191, MIR1915, MIR192, MIR193A, MIR195, MIR196A1, MIR199A1, MIR199A2, MIR19A, MIR19B1, MIR19B2, MIR200A, MIR200B, MIR200C, MIR203A, MIR204, MIR205, MIR206, MIR20A, MIR21, MIR210, MIR212,
MIR214, MIR216B, MIR218-1, MIR22, MIR221, MIR222, MIR223, MIR23A, MIR24-1, MIR24-2, MIR25, MIR26A1, MIR26B, MIR27A, MIR29A, MIR29B1, MIR29C, MIR301A, MIR302B, MIR30A, MIR30B, MIR30D, MIR31, MIR32, MIR330,
MIR335, MIR338, MIR342, MIR34A, MIR365A, MIR375, MIR376A1, MIR383, MIR449A, MIR449B, MIR4516, MIR451A, MIR4723, MIR489, MIR494, MIR497, MIR505, MIR509-1, MIR509-2, MIR509-3, MIR512-1, MIR512-2, MIR517A, MIR518B, MIR630,
MIR663A, MIR7-1, MIR7-2, MIR7-3, MIR874, MIR885, MIR92A1, MIR92B, MIR93, MIR942, MIR96, MIR98, MIR99A, MIRLET7A1, MIRLET7G, MITF, MKI67, MKRN1, MLH1, MLLT11, MMACHC, MME, MMP1, MMP13, MMP14,
MMP2, MMP28, MMP3, MMP7, MMP8, MMP9, MNT, MOAP1, MOB2, MPO, MPP3, MRE11, MRPL37, MRPL41, MS4A1, MSH2, MSH3, MSI1, MSLN, MSN, MSRB1, MST1, MST1R, MSTN, MSX2,
MT-CYB, MT-ND3, MT-TL1, MT1A, MT1E, MT1F, MT1G, MT1H, MT1X, MT3, MTAP, MTCH1, MTDH, MTNR1A, MTOR, MTPAP, MTRFR, MUC1, MUC16, MUC4, MUC5AC, MVK, MVP, MYB, MYBBP1A,
MYC, MYCN, MYCT1, MYD88, MYH9, MYLK3, MYO18A, MYOC, MYOCD, MYOF, MZF1, NAA30, NAA35, NAAA, NACA, NAIF1, NAIP, NAMPT, NANOG, NBN, NCAM1, NCF1, NCF1C, NCK1, NCOA1,
NCOA2, NCOA3, NCOR2, NCR1, NCR3, NDN, NDRG1, NDRG2, NDUFA13, NECTIN1, NEDD4L, NEDD9, NEFL, NEK2, NEK6, NEK7, NELFB, NET1, NEU3, NEWENTRY, NF1, NFATC1, NFATC2, NFE2L2, NFIL3,
NFKB1, NFKB2, NFKBIA, NFYA, NGB, NGF, NGFR, NHERF1, NIBAN2, NISCH, NKIRAS2, NKX3-1, NLK, NLRC4, NLRP10, NLRP2, NLRP3, NLRP7, NME1, NME2, NMI, NNMT, NOA1, NOAZFP, NOD1,
NOG, NOL3, NOP53, NOS1, NOS2, NOS3, NOTCH1, NOTCH2, NOTCH3, NOTCH4, NOX1, NOX4, NOX5, NPAT, NPC2, NPHS1, NPM1, NPPA, NPPB, NQO1, NR0B2, NR1H3, NR1H4, NR2C2, NR2C2AP,
NR2E3, NR3C1, NR3C2, NR4A1, NR4A2, NR4A3, NR5A2, NRAS, NRBP2, NRG1, NRGN, NRM, NRN1, NRP1, NSD1, NSD2, NSG1, NSMCE2, NT5E, NTF3, NTN1, NTRK1, NTRK2, NTRK3, NTS,
NUAK1, NUCB1, NUCB2, NUCKS1, NUCLEOLIN, NUDT1, NUDT6, NUMA1, NUMB, NUPR1, NXNL1, OBSCN, OCLN, ODC1, OGG1, OIP5, OLFM4, OLR1, OMA1, OPA1, OPTN, ORAI1, ORAI3, ORM1, OSCAR,
OSCP1, OSGIN1, OSM, OVCA2, P2RX4, P2RX7, P2RY1, P2RY12, P2RY2, PA2G4, PABPC1, PABPC4, PABPC5, PABPN1, PADI4, PAEP, PAK1, PAK2, PALLD, PAM16, PANX1, PAPSS1, PARG, PARK7, PARL,
PARP1, PARP10, PARP2, PARVA, PARVB, PATZ1, PAWR, PAX2, PAX3, PAX4, PAX5, PAX6, PAX8, PBK, PBX4, PCBP2, PCDH10, PCDH17, PCGEM1, PCMT1, PCNA, PCSK6, PCSK9, PDCD1, PDCD10,
PDCD2, PDCD2L, PDCD4, PDCD5, PDCD6, PDCD6IP, PDE3B, PDE4A, PDE4B, PDE4D, PDE5A, PDGFB, PDGFD, PDGFRB, PDHA1, PDIA2, PDIA3, PDK1, PDPK1, PDPN, PDSS2, PDX1, PDZD2, PDZK1IP1, PEA15,
PEBP1, PEBP4, PECAM1, PEG10, PEG3, PENK, PER1, PER2, PER3, PERP, PFKFB4, PFN1, PGAM5, PGP, PGR, PGRMC1, PHB1, PHB2, PHF1, PHLDA1, PHLDA2, PHLPP1, PHLPP2, PHPT1, PIAS1,
PIAS4, PIDD1, PIF1, PIH1D1, PIK3C3, PIK3CA, PIK3CB, PIK3CG, PIK3IP1, PIK3R1, PIM1, PIM2, PIM3, PIN1, PINK1, PINX1, PIP5K1A, PIWIL2, PKD1, PKM, PKN1, PLA2G10, PLA2G2A, PLA2G3, PLA2G4A,
PLA2G6, PLAAT3, PLAAT4, PLAC8, PLAGL1, PLAGL2, PLAU, PLAUR, PLCB1, PLCG1, PLCG2, PLD1, PLD2, PLEKHA8, PLEKHF1, PLEKHF2, PLEKHO1, PLG, PLIN2, PLIN3, PLK1, PLK3, PLK4, PLSCR3, PLTP,
PLXND1, PMAIP1, PML, PMS2, POLB, POLR3G, PON1, PON2, PON3, POSTN, POT1, POTED, POU1F1, POU2F1, POU2F3, POU5F1, PPARA, PPARD, PPARG, PPARGC1A, PPARGC1B, PPID, PPM1D, PPP1CA, PPP1CC,
PPP1R10, PPP1R13B, PPP1R13L, PPP1R15A, PPP1R1B, PPP1R1C, PPP2CA, PPP2R1B, PPP2R2A, PPP2R2B, PPP2R5C, PPP2R5D, PPP2R5E, PPP3CA, PPP4C, PPP5C, PPT1, PRDM14, PRDM2, PRDM5, PRDX1, PRDX2, PRDX3, PRDX5, PRDX6,
PRELID1, PRF1, PRKAA1, PRKAA2, PRKAB1, PRKACA, PRKACB, PRKAR1A, PRKCA, PRKCB, PRKCD, PRKCE, PRKCG, PRKCH, PRKCI, PRKCQ, PRKCZ, PRKD1, PRKDC, PRKG1, PRKN, PRKRA, PRL, PRMT1, PRMT2,
PRMT5, PRND, PRNP, PROC, PRODH, PROK1, PROM1, PRPF19, PRPF8, PRR7, PRTN3, PSD, PSEN1, PSEN2, PSIP1, PSMA3, PSMB8, PSMB9, PSMC3, PSMD1, PSMD10, PSMD4, PSME3, PTAFR, PTBP1,
PTEN, PTGDR2, PTGER2, PTGER4, PTGR1, PTGS2, PTH, PTHLH, PTK2, PTK2B, PTK6, PTK7, PTMA, PTN, PTPA, PTPMT1, PTPN1, PTPN11, PTPN12, PTPN13, PTPN2, PTPN6, PTPRC, PTPRO, PTRH2,
PTTG1, PXDN, PXN, PYCARD, PYDC1, QSOX2, RAB25, RAB27A, RAB38, RAB5A, RAC1, RAC2, RACK1, RAD21, RAD23B, RAD9A, RAD9B, RAF1, RALA, RALB, RALBP1, RAN, RANBP9, RAP1GAP, RAP1GDS1,
RAP2B, RAPGEF1, RAPGEF3, RARA, RARB, RARG, RASA1, RASEF, RASSF1, RASSF2, RASSF3, RASSF5, RASSF6, RB1, RB1CC1, RBBP6, RBL2, RBM10, RBM17, RBM3, RBM5, RBM8A, RBMS3, RBMX, RBP4,
RCAN1, RCC1, RDH12, RECK, REG1A, REG1B, RELA, RELB, RELN, REPS2, REST, RET, RFC2, RGCC, RGS2, RGS3, RGS5, RGS6, RHBDD1, RHEB, RHOA, RHOB, RHOBTB2, RHOC, RHOG,
RICTOR, RIGI, RIOK2, RIPK1, RIPK2, RIPK3, RITA1, RLN2, RMDN3, RNASE3, RNASEL, RND3, RNF123, RNF128, RNF13, RNF138, RNF168, RNF2, RNF34, RNF41, RNF43, RNF7, RNF8, ROCK1, ROCK2,
ROMO1, RORA, RPA1, RPAP3, RPL11, RPL23, RPL26, RPL29, RPS13, RPS19, RPS27, RPS27A, RPS3, RPS6, RPS6KA1, RPS6KA2, RPS6KA3, RPS6KB1, RPSA, RPTOR, RRM2, RRP1B, RTKN, RTN3, RTN4,
RTN4R, RUMY1, RUMY2, RUNX1, RUNX1T1, RUNX2, RUNX3, RUVBL1, RXRA, RXRG, RYBP, S100A1, S100A11, S100A12, S100A14, S100A4, S100A6, S100A8, S100A9, S100B, SAMHD1, SARM1, SASH1, SAT1, SATB1,
SATB2, SAV1, SBDS, SCARB1, SCD, SCFV, SCG3, SCG5, SCO2, SCRIB, SDC1, SDC2, SDCBP, SDF4, SEC14L2, SEC23A, SELE, SELENOS, SELL, SELPLG, SEMA3A, SEMA3B, SEMA3E, SENP1, SEPSECS,
SEPTIN4, SERINC3, SERPINA1, SERPINA12, SERPINA3, SERPINB10, SERPINB13, SERPINB3, SERPINB4, SERPINB5, SERPINB9, SERPINE1, SERPINF1, SESN1, SESN2, SFN, SFRP1, SFRP2, SFRP4, SGK1, SGMS1, SGMS2, SGPP1, SGTA, SH2D1A,
SH3GL1, SH3GL2, SH3GLB1, SH3KBP1, SH3RF1, SHB, SHC1, SHC3, SHH, SHISA5, SHKBP1, SIAH1, SIAH2, SIGLEC8, SIGMAR1, SIN3A, SIRPA, SIRT1, SIRT2, SIRT6, SIVA1, SKIL, SKP1, SKP2, SLAMF1,
SLC11A2, SLC1A3, SLC1A5, SLC20A1, SLC25A38, SLC25A4, SLC25A5, SLC25A6, SLC29A2, SLC2A1, SLC2A3, SLC30A5, SLC30A7, SLC31A1, SLC39A6, SLC39A9, SLC5A1, SLC5A2, SLC6A4, SLC6A6, SLC8A1, SLC9A1, SLC9A3, SLCO1B1, SLCO1B3,
SLIT2, SLURP1, SMAD1, SMAD2, SMAD3, SMAD4, SMAD5, SMAD7, SMARCA2, SMARCB1, SMC5, SMC6, SMN1, SMO, SMPD1, SMPD2, SMURF1, SMURF2, SMYD3, SNAI1, SNAI2, SNCA, SNCG, SNRNP70, SOCS1,
SOCS3, SOD1, SOD2, SORT1, SOST, SOX2, SOX4, SOX5, SOX7, SOX9, SP1, SP100, SP3, SP4, SPAG5, SPARC, SPATA4, SPDYA, SPECC1, SPHK1, SPHK2, SPHKAP, SPI1, SPIN2A, SPINK1,
SPINK7, SPN, SPOCK1, SPOP, SPP1, SPRY2, SPRY4, SQSTM1, SRC, SREBF1, SRGN, SRI, SRPX, SRSF1, SRSF2, SRSF9, SS18, SSRP1, SST, SSTR2, SSX1, ST13, ST18, ST2, ST3GAL1,
ST6GAL1, ST8SIA1, STAG1, STAP2, STARD9, STAT1, STAT3, STAT5A, STAT5B, STAT6, STC1, STEAP3, STIL, STIM1, STING1, STK11, STK24, STK26, STK3, STK38, STK4, STMN1, STPG1, STRA6, STRADB,
STUB1, STYXL1, SULF1, SULT1E1, SUMO1, SUMO2, SUPT4H1, SUPT5H, SUPV3L1, SUV39H1, SUZ12, SYK, SYVN1, TAB2, TAB3, TAC1, TACR1, TACSTD2, TAF15, TAF6, TAF7, TAGLN, TALDO1, TAOK1, TAOK2,
TARDBP, TASP1, TBC1D9, TBK1, TBPL1, TBX5, TBXAS1, TCF19, TCF21, TCF3, TCF7L2, TCIRG1, TDP1, TEF, TEK, TERF1, TERF2, TERT, TF, TFAM, TFAP2A, TFDP3, TFE3, TFF1, TFF2,
TFPI2, TFPT, TFRC, TGFB1, TGFB2, TGFBI, TGFBR1, TGFBR2, TGM2, TGS1, THAP12, THAP5, THBD, THBS1, THEM4, THOC1, THRA, THRB, TIAM1, TICAM1, TIGAR, TIGIT, TIMP1, TIMP3, TIRAP,
TJP1, TJP2, TLE1, TLE4, TLE5, TLR10, TLR2, TLR3, TLR4, TLR6, TLR7, TLR9, TM4SF1, TMA7, TMBIM4, TMBIM6, TMC8, TMED4, TMEM102, TMEM14A, TMEM192, TMEM214, TMEM8B, TMSB10, TMSB15A,
TMSB4X, TNF, TNFAIP3, TNFRSF10A, TNFRSF10B, TNFRSF10C, TNFRSF10D, TNFRSF11B, TNFRSF12A, TNFRSF13B, TNFRSF14, TNFRSF18, TNFRSF1A, TNFRSF1B, TNFRSF21, TNFRSF25, TNFRSF4, TNFRSF6B, TNFRSF8, TNFRSF9, TNFSF10, TNFSF11, TNFSF12, TNFSF13, TNFSF13B,
TNFSF14, TNFSF15, TNFSF8, TNIP2, TNKS, TNNI3K, TNNT2, TOP1, TOP2A, TOP2B, TOPBP1, TP53, TP53AIP1, TP53BP1, TP53BP2, TP53COR1, TP53I11, TP53I3, TP53INP1, TP63, TP73, TPD52L1, TPM1, TPP1, TPPP,
TPT1, TPX2, TRADD, TRAF1, TRAF2, TRAF3, TRAF4, TRAF6, TRAF7, TRAIP, TRAP1, TRAPPC4, TREM1, TRIAP1, TRIB2, TRIB3, TRIM13, TRIM16, TRIM21, TRIM24, TRIM27, TRIM28, TRIM32, TRIM39, TRO,
TRPC1, TRPC4, TRPC6, TRPM2, TRPM7, TRPM8, TRPS1, TRPV6, TSC2, TSC22D1, TSC22D3, TSG101, TSLP, TSPO, TSR2, TTF1, TTK, TUT1, TWIST1, TWIST2, TXN, TXN2, TXNDC5, TXNIP, TXNRD1,
TXNRD2, TXNRD3, TYMP, TYMS, U2AF2, UBA7, UBASH3B, UBC, UBD, UBE2I, UBE2K, UBE2N, UBE2V2, UBE3A, UBIAD1, UBR5, UBTD2, UCHL1, UCHL5, UCN, UCP2, UFD1, UGCG, UHRF1, UNC5A,
UNC5B, UNC5C, UNC5D, UNG, URI1, USF1, USO1, USP10, USP14, USP17L2, USP18, USP2, USP36, USP4, USP7, USP9X, UTP14C, UTP6, UTS2, UVRAG, UXT, VASH1, VAV1, VAV3, VCAM1,
VCAN, VDAC1, VDAC2, VDR, VEGFA, VHL, VMP1, VN1R17P, VPS33A, VPS53, VRK2, VTCN1, VTN, WBP1, WDR35, WEE1, WFDC2, WIF1, WNK3, WNT1, WNT10B, WNT11, WNT2, WNT2B, WNT3,
WNT3A, WNT5A, WNT5B, WNT7A, WRAP53, WRN, WSB1, WT1, WWOX, WWP1, WWP2, WWTR1, XAF1, XBP1, XIAP, XPA, XPC, XPO1, XPO5, XRCC1, XRCC2, XRCC4, XRCC6, XRCC6P2, YAP1,
YBX1, YBX3, YWHAB, YWHAE, YWHAG, YWHAQ, YWHAZ, YY1, ZAP70, ZBTB16, ZBTB17, ZBTB3, ZBTB7A, ZC3H12A, ZDHHC3, ZFAND5, ZFAT, ZFP36, ZFP36L1, ZFP36L2, ZFX, ZG16B, ZHX2, ZIC1, ZMAT3,
ZMYM4, ZNF148, ZNF23, ZNF385B, ZNF420, ZNF443, ZNRF3

Gene set: apoptosis
